# nucleus sagulum, deep part

Organism: Mus musculus (genes given as human orthologs)
Source: Harmonizome dataset Allen Brain Atlas Adult Mouse Brain Tissue Gene Expression Profiles
Set type: tissue
Association: gene-tissue associations by differential expression of gene across tissues
Measurement: gene expression by in situ hybridization

High expression (407):
PCDHGB3 HAUS6 ABRAXAS1 CECR2 BTNL9 CRYGD IFNA4 ASGR2 ATPSCKMT MAPKAPK3 NUP35 KIZ CD80 SLC37A4 CIP2A WBP2NL RRAS C19orf38 PPIL4 RPE65 CSF2RA NR0B2 MCF2 CTDSPL WDFY1
OR8I2 PTPRN2 AP1S2 SETD4 SETX IL2RA RMDN1 SHROOM4 OXLD1 NINL FAM3B WNT5B PRKAG3 CLPB EPHB1 ADGRG6 PRORP LY9 PAQR5 CORO6 RPAIN CFAP184 TRIM6-TRIM34 C12orf56 DHX35
DTL ZFP28 GBP2 RBM39 FBXL17 OR51D1 SPIC CITED1 TRPV6 SARS2 GIN1 HAS3 WDFY2 TTLL10 FAM221B PRR16 STK24 NCF4 TXNDC8 SLC47A1 GPR176 SPARCL1 DENND4B GULP1 WDR44
VSIG10L ZNF169 KCNAB3 RLIG1 SEMA3F PEDS1 STBD1 FAM120C CEP128 KRT16 PDCD2L FLII ZIC3 GLB1 CEP170 MED1 HCN1 SUN3 CCDC17 SLC45A4 GKAP1 BFSP1 MMP27 OPTC EIF2B1
SYMPK PCDHB5 COL4A6 HJURP CASP4 APC ZDHHC12 NEK3 NPHS1 USP18 SEMA7A SLC35E1 MMP20 IFT43 RNASE12 SLC6A20 PIGN SH3BP2 GLDN TRIM37 RALGAPA2 IKZF5 RGS9BP WASHC4 SMC2
ANXA1 BMP5 MRC2 S100A13 FAM151B CHRNA7 CDAN1 PALLD TMEM94 NID1 TCEANC2 MIEF2 PHTF1 SGO1 ITGA2 ITPR2 APOH TTN XAF1 LYPD6B MMP10 MAP3K6 TMEM212 ANKRD44 GLYAT
WRN C4orf36 CKAP4 CSRP3 ADAM30 MFNG KRT222 GOT1 KCNMB2 CRLS1 NID2 C1orf185 PARP10 OR4B1 SPATA22 PRAM1 CATSPERB SPECC1 ADAMTSL3 CDK2AP2 PAQR7 CNOT6 GPR15 SLC39A7 LRRC19
BNC2 VIRMA CCDC126 BMP2 PLXDC1 ACSF3 THEM5 SLC12A3 ZNF627 THNSL1 ZNF667 SACK1C RMP64 CAD RPP25 RAD23A POLG2 HAGHL RBM27 PAIP1 ACSBG1 LIPK CFAP119 HUS1 MON1A
FAM227B GNAT1 COCH VWA8 PIK3R3 LRRFIP1 H2BW2 TMEM64 WNT6 PPP1R35 UGT2A2 CEP162 PTPN21 ASB12 C3AR1 CYB5R2 TMPRSS11F PRDM11 PHF8 PLEKHM2 UTP11 RECQL H2BC18 WDPCP EDNRA
IP6K3 L3MBTL4 EPG5 UPP1 ZNF473 ABCF2 MOB2 JMY COL24A1 RHOH ZNF692 CD93 GFOD2 MAD2L1 WDSUB1 OR13D1 LRRC3C SCRT2 CYTH3 ASB10 CNTN6 CCDC51 DNAJA2 MTMR7 C6orf118
CBFB PYGM PIP4P2 MAPK10 TBPL2 NECTIN4 ABRACL GATA4 STAC2 TMEM126B PLEKHA8 HNRNPM TSTD1 COL1A1 PTPRM KLHL6 LYSET HEPACAM C8G CARS1 ZNF471 KCNJ1 TENT5D SOX14 PREPL
ZNF397 PARP12 ANK1 GAPT UNKL ZNF526 VGLL1 CATSPERG PAQR8 EYA3 FHIP2B FABP4 FITM2 FUT9 KCTD19 DPT BCLAF3 NUDT2 ADAD1 PABPC1L LRIG3 OR4K2 B2M KITLG EDEM3
AIP DCAF15 OTOA ARK2N TERF2IP JAZF1 LTBP4 GAS2 SIRT1 CARD11 TLL1 PFN4 PARP14 ZNF174 MIPOL1 PLXNA1 MRPL3 TUFT1 TIMM9 MYO1E GABRG2 PNLIP RNASE10 RNF111 INTS6L
NCBP3 IQCF5 ARHGAP5 C8orf76 NRL NEDD9 FILIP1L PRX NFATC2 COMMD1 CST5 MAGEE2 PAX5 KIRREL3 MGP CERS1 EFCAB9 IQGAP3 KLHDC7A MBD5 MEGF11 PLIN5 SLC29A2 ELP4 CCDC121
GAREM2 CPEB2 CBR4 SCRT1 SLC6A12 LYRM1 KLF14 MYO1F COPG1 SPAST ARSI MMP21 TAS2R31 AOC2 LY6G6D SMIM7 OSBPL1A NDUFS1 KNL1 LRRC38 GDPD1 FSTL3 GPAA1 NUP42 OLR1
ADAM20 ZNF398 C1orf50 TMX3 CKAP5 IFT122 DTNB CKMT2 UFM1 USP35 VEGFA MCMDC2 IL18R1 INCA1 SFTPD TRIT1 RAD9A PCSK6 TRMT44 LLGL1 VWCE GLB1L2 ZNF426 GPR65 SDHAF3
NR1D2 ABCA1 RRN3 CITED2 RHBDL2 SHROOM2 FNTB

Low expression (341):
FAM53A, MANSC4, PLIN1, MYL6B, GSX2, ACMSD, NOS2, ARPC5, BPIFB1, SFT2D2, INIP, NEURL2, LAT2, GSTM1, OTOR, C10orf62, FANK1, DLGAP5, YBX1, HARS2, AXIN2, CNOT6L, SHISA2, METTL18, SH3RF3,
WDR27, TLR1, KRT84, POC1A, ARF6, TARM1, CMPK1, C20orf173, ZCCHC9, VPS4A, MCM4, LRRC55, DLGAP3, LMO7, RMND5B, HACD4, NUCB2, UFSP1, RIOK1, TNFRSF8, GRHL1, CCT6B, MFSD2B, WDR86, FOXR1,
SPCS2, HAUS1, MCTS1, HTR7, ADAMTS6, C19orf67, ACSS3, CDC20, GET4, B3GALNT1, EPPIN, ALKBH8, KPRP, TRAM2, FANCG, EFL1, GALNT7, WNT16, TRPM1, PTS, CD5L, TERF2, UTP25, PSAPL1, XIRP2,
OBSCN, MYCL, ILKAP, PKP4, MNX1, DDX3Y, PRPF40B, PPIL1, NANOG, CFAP68, AGPAT2, CETN3, MAGEB1, MAP3K21, ARHGEF16, SLC35B3, RIIAD1, SLC51B, ABHD17C, EXOC7, IL6R, COQ8B, GEMIN5, MACO1, THRB,
TAAR6, RNF121, SRBD1, TYRP1, FGF3, CASTOR1, GTF3C5, SLC25A32, SDK2, MACIR, ZNF879, CCDC178, ATP11B, CIMIP4, CNOT1, PARD3, PKD1L2, CPLANE2, PHF21B, EQTN, TSSK4, SLC75A1, NT5DC2, RBM4B, FXYD1,
GABPB2, ENTREP1, OR4Q3, PPM1M, ABHD12B, NMT2, EIF4EBP3, KLHL15, ADAMTS18, TMEM237, USP51, BHLHA15, VMA22, FBXO42, BCL2L12, PTGER3, POC1B, PELI1, ZFP3, INSL6, DAZ2, IFT70A, PPFIA2, REG1A, RIOX2,
RALGPS2, CCDC134, AUNIP, LOC101929327, PALB2, ZBTB21, CCDC54, AKR1B10, TWIST2, EBPL, TM7SF2, SHMT1, NIPSNAP3A, TPM3, MR1, NUMBL, IZUMO1R, CD300LB, MAP9, FOXF1, TMEM248, SETDB2, OR2T6, FMO1, MTHFR,
HTR3A, PTBP3, CLEC4G, PLEK, SRPX, PLAC8, CCL1, ACTN4, LARP1, ADGRG4, OR4C45, C22orf23, UNG, COQ10B, EXTL1, PAICS, TEX36, B3GNT7, PKN2, CXCR4, AMACR, ISY1-RAB43, SOCS3, PRAP1, SPATA13,
VWA5A, THPO, ACRV1, GRAP2, TMEM181, C5AR2, FARS2, ORMDL3, PGPEP1L, DEPDC7, BAIAP2L2, TMEM247, C1orf35, RNPEPL1, ARL15, YES1, CCDC117, HSF2, ZSCAN12, BRIP1, CNOT8, EPCAM, NALCN, DSCAM, NANS,
CR2, GPX6, COP1, ULBP1, SELE, STKLD1, CACNB1, TRPM6, MYH3, CAMK1G, DNAJA4, C1orf53, AZIN1, CLEC4D, GPRIN2, PEBP4, DEFB116, CYP2C18, CKAP2L, NXN, TTC12, WIF1, TAF12, SPATA24, ARHGEF28,
BMP1, CXCL17, FCF1, DCXR, CSNK1G3, LIN9, BACE2, CFAP52, ESR2, MFRP, CTNND1, CCDC185, MOV10L1, JPT2, SURF4, FGF4, CD226, SWSAP1, SERTAD2, ARTN, AQR, ZNF446, RNF169, LOC100129924, RAPGEF6,
AHSG, MYADM, NECTIN3, CPSF4L, OSGIN1, BPIFC, SLA2, WDFY4, TNN, FGD2, ZNF865, GJA8, PPP1CA, XPC, FHAD1, MMS19, ACSL4, ARHGAP25, SIDT1, VPS54, SLC10A1, TSEN34, GPR35, ELOF1, SSC4D,
ACAP2, KAT7, TAS1R1, KLHDC8B, SIM1, RAG1, PRPF4, AAR2, FDXACB1, EMILIN2, ANTXR1, CCDC57, ZNF513, FRAS1, KLHL3, ZNF384, GAS2L3, ZXDC, CYP24A1, KLHL26, PGAP1, ELF4, DDIT4L, NADSYN1, EMCN,
ERCC6L, TPH2, CRH, SLC30A4, CWC15, XRN1, SLC25A35, MRPS23, KRT17, RFC3, KCNE4, ELAVL1, TTC38, BNIP2, SLC26A2, ITGAM
